Kinase: PRKX (protein kinase cAMP-dependent X-linked catalytic subunit)
Species: Homo sapiens
Database: KEA3, ARCHS4.coexp library
Content: genes co-expressed with the kinase across public RNA-seq samples

Co-expressed genes (300):
CD37, HAUS3, GIMAP1, PRKCH, AKAP13, MMP26, BTG1, ZNF101, NHSL2, MAPKAPK5, HELB, RBM25, SATB1, MOB3A, C5AR2, PARP8, TCF23, LEF1, SMARCC1, PPP1R16B, ITGB2, FKBP5, TRIM71, ADCY7, FYN,
RNPEPL1, ARHGAP45, HLA-E, TRAF3IP3, LSG1, LCP2, ITGAL, DHCR24, TPP2, ITGA4, MSL2, IRF1, GIMAP4, TBL1X, DOCK11, LCP1, NLRC3, PRKD2, IL12RB1, ACAP1, RIPOR2, RNF213, ATM, PTGER4, ARHGAP25,
CARMIL2, INHA, KLF6, CD7, SLC12A6, PLEKHA2, KDM2B, DUSP2, ZNF506, STK10, TRIM38, GABPB2, CD53, SLFN12L, NLRP1, ANKLE1, TBC1D10C, TRIM22, ABHD12B, PSIP1, SPN, ZBTB37, TBX21, IL21R, MORN3,
DNMT3B, GPSM3, CDC14A, INPP5D, SYNE2, RBL2, NANOG, SUN2, CD48, P2RY10, LAX1, CXCR4, DOCK10, NOP53, KIF21B, MEI1, TAF8, CARD8, ZAP70, SLCO2A1, SFI1, CYP11A1, MYO1G, PIK3CG, EMB,
PNRC1, GIMAP8, KLHL6, ZBTB25, FOXO1, RNF166, FAM180B, P2RY8, HSD11B1, TCF7, MCL1, EPHA1, GVINP1, S1PR1, IKZF1, DOCK8, TFAP4, CRLF3, CYFIP2, IL10RA, TCAF2, SPOCK2, CARD11, APOL3, RNF44,
HAPLN3, LY75, IL16, MAP3K1, NAIP, SEMA4D, BICDL1, SFPQ, ZSCAN10, PRDM14, CORO1A, RORA, TRANK1, ANKRD44, TPT1, BCAS4, EPC1, KLRD1, GIMAP7, LRRK1, CD28, PIM2, LRRC74B, RESF1, RHOH,
STAT5B, PAG1, PARVG, PABPC1, CORO7, TSPAN14, FLT3LG, LIMD2, DGKA, PORCN, EVL, CCDC69, RAC2, RASSF5, CCDC88C, CLEC2D, TSC22D3, ZNF793, CD52, ATXN3, LIN28A, ETS1, AKNA, GIMAP2, GPRIN3,
FNBP1, CCDC88B, SP110, SOCS1, C13orf42, CD96, FYB1, ZC3H12D, FGD3, ZBTB3, BCL2, FAM78A, ITK, BACH2, DPYSL3, FOXN3, TNFAIP3, RASGRP2, LY9, CIITA, SLC6A6, CYTIP, RASGRP1, PRRC2C, PLCB2,
CFLAR, ZNF90, EP300, CD6, TSLIG3C, SEPTIN1, HHLA1, FCMR, ZNF431, SEPTIN6, VASH2, DPPA4, LAT, CYTH1, IL2RB, CNOT6L, HCLS1, DOCK2, PRKY, FMNL1, TMC6, PHC1, LRRFIP1, SSH2, WDR82,
HSD3B2, GIMAP6, RASA3, PTPRC, SCARB1, TAGAP, VRTN, IL7R, TRAT1, CECR2, TMC8, STK4, ERN1, CBL, CD5, KAT6A, NLRC5, KMT2E, CASP8, ARID1A, CYLD, JARID2, MAP4K1, ZNF320, PIK3CD,
PSD4, BCL11B, ARID3B, STK17B, PARP15, ARHGAP9, BTN3A1, GPC4, PCSK7, IL27RA, MNT, ICOS, DDX6, WIPF1, ARHGEF1, GBP4, ARHGAP15, CCR4, IL2RG, RCSD1, RNF125, RASAL3, MRO, TXK, ARHGAP4,
CD247, PDE4C, B2M, SHISAL2A, ARHGAP30, PDE7A, KLF13, KLF2, PCED1B, TNFRSF13C, PIK3IP1, TAB3, LAPTM5, STAR, SLC47A1, SPATA2P1, HNRNPA1P57, CDC42SE2, SMCHD1, ADA2, NIBAN3, TAC4, CD3E, SYNRG, TRABD2A
